Organism: Mus musculus
Source: miEAA, miRTarBase mature

microRNAs (2):
- mmu-miR-149-5p
- mmu-miR-124-5p

microRNA set: Fabp7
